Organism: Homo sapiens
Source: Enrichr library Enrichr Submissions TF-Gene Coocurrence
Set type: genes that most often occur with a transcription factor in gene lists submitted by users
Resource: http://amp.pharm.mssm.edu/Enrichr

Genes (299):
PEG3 RGS5 TGM2 CTHRC1 LPAR1 GPM6B ROBO1 IGF2 SLC38A4 ADAMTS5 MRC2 GPX3 PLPP3 GJA1 SEMA3A ANKRD1 MLF2 PLXDC2 HSPB8 CXCL10 FZD9 PAPPA FBLN5 TMEM47 EPHA3
PRSS23 GEM ANXA3 ACTA2 DKK1 TAGLN HTRA1 PTGS2 COL1A1 FOS ADGRL3 FGFR1 PTP4A3 EDIL3 ADAM19 PRKG1 KRT19 MYLK NFIA PDGFRL NTRK2 PCDH18 LRIG1 COL5A2 COL11A1
CADPS2 LTBP2 FBLN2 PALLD HS6ST2 FLRT2 BDNF LRRC17 HAPLN1 FGF13 OGN CELSR1 MYL9 FLT1 KLHL13 DSP CNTN1 SPARC CPA4 MATN2 HAS2 ANXA1 F3 DPYSL2 NID2
SGK1 KRT18 PCDH19 MFAP4 LPL PRRX1 CLDN1 CHEK2 ACTC1 TNC SYT1 AURKB SEMA3E DMD SEMA3D LOX COL4A5 BMP4 ADAMTS1 FGFR2 MME NCAM1 THBS1 TIMP3 PHLDB2
COLEC12 KDR DCN THBD LGALS12 EGFR EDNRA MEST COL4A2 PTPRD OLFML3 TGFBI PEG10 EMP1 ASPN CXCR4 CCDC80 CRABP2 LAMA4 LCP1 MECOM ZFHX4 SEMA5A VSIG2 PDGFRA
SPP1 CD36 PTX3 ANK1 BGN NPNT FREM2 KLF4 DPYSL3 SULF1 INHBA TINAGL1 COL8A2 CXCL12 ADAM12 CPXM1 PRICKLE1 DKK2 COL12A1 ALDH1A3 WNT5A DCLK1 PTN SERPINE1 PMP22
SFRP2 NFIB THBS2 ROBO2 SLC4A4 SYNPO2 FRZB MAMDC2 TPM1 NPR3 FBN1 EBF2 EGR1 AMOT CAV1 GASK1B NRP2 EFEMP1 FSTL1 GPC6 GHR PENK SERPINE2 BNC2 POSTN
SOX11 CCN2 LIMCH1 RNF128 ADM DPP4 SRPX VCAM1 MBNL3 VCAN IGFBP3 FN1 IGFBP6 IGF1 SLC40A1 H19 DLK1 TGFB2 EDNRB IGFBP4 CAVIN2 ADAMTS9 CCN4 FAT4 CCL2
COL15A1 FBN2 VGLL3 KRT7 KRT8 DLC1 CALD1 CAPN6 BHLHE40 SVEP1 KIT DDR2 LUM MEF2C EFNA5 HMCN1 CYP1B1 PLAGL1 CRISPLD2 CCND2 PXDN HOOK2 ACTG2 SLC2A3 HOOK1
SEMA3C LOXL2 CNN1 GFPT2 MMP2 SLIT2 GPC4 COL3A1 FLNC PDE1C DUSP4 PLK2 SLC7A11 SMOC2 NID1 SLIT3 AKAP12 EYA4 KCNMA1 COL8A1 PCDHB16 PCDH7 PLAT IGFBP2 DAB2
GPC3 CHRDL1 BCAT1 NT5E LTBP1 ZFPM2 SLC16A2 CLU CDH2 COL18A1 COL1A2 SFRP1 CRYAB OSER1 CDKN1C XK ANGPT1 COL6A3 FRAS1 SELENOP POPDC1 NREP MGP TFPI2 RELN
CCN1 IGFBP5 FHL1 SHISA2 COL5A1 EDN1 COL4A1 NEXN RUNX1T1 ITM2A SNAI2 FST ABCA1 PARM1 STC1 NCOA3 LAMA2 COL14A1 LRRN1 EPHA7 MMP16 SERPINB8 P3H2 CDH11

Gene list: NRK
